Organism: Homo sapiens
Source: Harmonizome dataset COMPARTMENTS Text-mining Protein Localization Evidence Scores 2025
Set type: cellular component
Association: protein-cellular component associations from automated text-mining of biomedical literature
Measurement: association by text-mining

Genes (97):
NABP2, SSBP1, POLG2, POLGARF, NDUFA2, MLYCD, POLRMT, TFAM, ACADM, NRF1, TXNRD2, TXN2, CLDN2, CLDN3, CS, POLH, UCP2, MFN2, PTGS1, PPARGC1A, FIS1, PRDX3, TFB1M, DNM1L, TFB2M,
STMP1, GPX6, GPX8, GPX5, GPX7, GPX2, UCP1, GPX3, MTERF1, SIRT1, MRPL43, CHST8, TMEM64, OGG1, CRABP1, POLI, OCLN, PNPLA7, NFE2L2, TJP1, TDG, ATP6V0E1, HMOX1, ATP5F1B, PTGS2,
PNKP, DBH, MUTYH, IRS2, MFN1, GCLM, GNGT1, BAK1, ADAMTS16, ARID4A, CD4, ESRRA, GCLC, RAB6B, UBIAD1, CHPT1, KCNH2, DLGAP4, OLFML3, CYCS, PRAM1, GPR34, LONP1, TTC1, CYP3A7-CYP3A51P,
SLC2A4, GGCX, HSD17B13, DNAJC7, CDKN2A, APEX1, DTYMK, LIPC, COL1A2, MGME1, ITIH4, MYH6, PPP3R2, COX4I2, NUDT1, RCHY1, ADI1, HDGFL1, TENT4A, CLEC11A, EPG5, AGK

Set: Gamma DNA polymerase complex
A DNA polymerase complex consisting of a large subunit, responsible for the catalytic activities, and a small accessory subunit. Functions in the replication and repair of mitochondrial DNA. (Gene Ontology, GO_0005760)
Link: http://amigo.geneontology.org/amigo/term/GO:0005760
